Organism: Homo sapiens
Source: Harmonizome dataset TISSUES Text-mining Tissue Protein Expression Evidence Scores
Set type: tissue
Association: protein-tissue associations from automated text-mining of biomedical literature
Measurement: association by text-mining

Genes (1646):
TG, PTH, TPO, TRH, TSHR, CALCA, RET, SERPINA7, THRB, TXNRD2, SLC5A5, MEN1, PAX8, CASR, THRA, INS, NKX2-1, SLC16A2, TSHB, IGF1, THRSP, DIO2, TTR, SLC26A4, DIO1,
FOXE1, PRL, SST, POMC, CDC73, ALPP, ALPG, ALPL, LGALS3, DIO3, SLC5A8, VDR, ALB, SHBG, CHST14, IYD, LEP, PTCH1, CHGA, NCOR1, GCG, FGF23, BGLAP, PTEN, PTHLH,
TP53, DNAH8, PRSS3, SELENOS, SMUG1, GNAS, CCND1, HRAS, TPCN1, GCM2, CTLA4, GAST, DUOXA2, SEM1, DUOX2, KL, PTPN22, HLA-DRB1, GHRH, ESR1, PPARG, MYH6, RXRA, NTRK1, KRT19,
IGFBP3, GH1, NCOA1, GNRH1, LPO, AKT1, SLCO1C1, UGT1A1, CD4, GPX1, UGT1A5, NR3C1, UGT1A7, CRP, UGT1A9, PCNA, UGT1A10, IFNA1, UGT1A4, DUOX1, GPX4, UGT1A8, ENO2, RARS1, ADAT2,
CCDC6, NRGN, GPX5, ADCY2, HLA-C, MGP, CDKN1B, UCP1, GAD2, MGAM, FLNB, TGFB1, SECISBP2, CRH, GHRL, CALM2, CALM3, CALM1, KLF9, CITED1, CD79A, APOB, UCP3, SYP, UGT1A6,
KRAS, NRAS, IL6, CDH1, FCRL3, CAT, REN, BRAF, DECR1, AIRE, G6PD, SLC5A7, FTH1, NUDT10, FTL, TNF, ACTG1, ACP3, TAAR1, KRT20, TBX1, CYP27B1, ACTB, MMP11, SOD2,
TF, SERINC5, PRKAR1A, AMD1, WSB1, RXRG, KRT7, EGFR, IL1B, IL2, AR, ZFAT, HHEX, LRP2, MET, PDE8B, CSN1S1, PKM, SLC35A2, UGT1A3, FN1, NAPSA, CYP7A1, RXRB, NOTCH1,
AVP, MIR221, GPX3, PIK3CA, FOS, SULT2A1, ICAM1, FASLG, GSTA2, PPARA, GSTA1, GSTA4, NGF, GSTA3, SULT1B1, PLN, FGF1, MTOR, ATP2A2, AHR, SSTR2, EMP1, CASQ1, LPA, DUOXA1,
PTPRJ, TRHR, CAPS, APOA1, SULT1A1, NPSR1, FGF2, LIF, RNASEH2A, SERPINA6, SLC16A10, NR1D1, PGR, VIP, JUN, IFNB1, PYGM, PIK3C2A, VEGFA, GOT1, NPPA, BAX, ANXA2, HBA2, COG2,
UCP2, NMT1, F8, TXN, TRHDE, CASQ2, ABHD16A, RARA, IL1A, CBLIF, GOT2, CREB1, ME1, STT3A, NPY, NPS, HOXA3, CCND3, USP20, NCAM1, HLA-DQA1, IGFBP1, CXCL10, ACE, TBK1,
SSTR5, LAD1, MIR222, CP, TERT, PTTG1, RASD2, HBA1, CAPZB, GPHA2, CDKN2A, PTH1R, MBP, CARS1, PTTG1IP, GGT1, ZNF135, ACKR1, IL2RA, LPL, RCAN2, ZHX2, GHR, ARL15, NT5E,
GLB1, ERBB2, THADA, CTNS, RB1, HMGA2, RASSF1, PTPRD, ME2, CTSB, GAPDH, MED1, CREBBP, CD5, PTPN3, FASN, CRYM, HK1, PPY, AKAP9, IGF1R, CHGB, ACHE, SUMO4, CDKN1A,
USP33, NR1I3, ESR2, GNA11, IFNA2, PCP2, ME3, F2, STAT3, LYZ, FLCN, SSTR1, ODC1, TMPRSS4, ITGA2, CTNNB1, MDM2, PTPN12, PRDX5, TFF3, SLC2A1, CASP3, TEF, TGM4, LHCGR,
NIM1K, PTPN11, CD44, PKLR, FSHR, GRP, GNA15, NCOA2, SLCO4A1, TNFSF10, ADGRE5, HLA-A, CD34, FGFR1, TRIP11, CALCR, ATP12A, ATP4A, FOXN1, SDHB, SFTPB, MMP2, TPST2, CYP3A4, ABI3BP,
GPD2, TFAM, GPHB5, CDK2, SHH, AGRP, P4HB, PAX2, MCTS1, MPO, MB, TES, AFP, CD52, NIBAN1, TNS1, CYP1A1, NMU, TFG, MKI67, CD40, TAC1, CDK4, CSH2, LEPR,
CDKN2C, RPS6KB1, GTF2B, NF1, H3-7, INSR, H3-3B, H3-3A, SDF4, RTN1, MALT1, PROP1, SULT1A4, BCHE, MDH1, SDHD, ZBTB5, BSPRY, PLA2G1B, MARCHF6, LGALS1, PTGS2, CAV1, ATP2A1, PICALM,
CTSD, HLA-B, TRIM37, SLC30A10, CCK, CFTR, GJA1, RAP1GAP, COL1A2, TNFRSF11B, B2M, APOE, MRO, CRABP1, NR1H4, DPP4, RETN, GHSR, ESRRA, VWF, CS, CORT, KRT5, PLAU, ERC1,
SRC, ZNF252P, ID3, BCL2L1, HMGCR, PPRC1, MDH2, HDAC9, NTS, WT1, NKX2-5, FOXP3, KNTC1, MMP9, FUT4, PLG, ALLC, ADRB1, KTI12, GGT2P, HMGA1, GC, PTPRN, PYGB, CST3,
PYGL, PRKAR2B, SELENOF, AKTIP, CTSS, LGALS4, PTER, GRIK4, MNX1, G6PC1, SMIM19, ANKRD9, ERP29, ID1, FBN2, PFKM, BIRC3, NMB, ASCL1, SPINK1, IMPACT, VEGFC, RHPN2, SLC26A2, CSH1,
F3, THBS1, GDNF, CALCB, DNTT, SLC16A3, CLEC16A, PMS2P5, DTX2P1-UPK3BP1-PMS2P11, OR6F1, IGF2, B3GAT1, CD68, CA1, PAX9, SSTR4, BCL2, LYPD1, CTSH, TMEM127, NR2F2, APOA2, SSX3, FLT1, MBIP,
PAAF1, PPARGC1A, ADRB2, JUND, ACACA, PHEX, FLNA, C16orf89, FLAD1, DDI2, HOXB3, C1QBP, GPBAR1, OAT, HPR, HSD3B1, GCK, AGT, TCIM, ICA1, SMAD4, EIF2AK3, SRP68, NKX2-4, FHIT,
SSX5, MBD5, PPARD, IFNA21, SPP1, ACLY, TMSB10, CXCL9, IGFBP2, THY1, CXCL14, LCOR, SSTR3, BDNF, PER1, NDUFA13, MC4R, ADA, HSP90B1, IFIH1, SREBF1, ALK, PROS1, TAP1, MUC1,
SMAD3, S100A4, NR3C2, GAL, CD19, CYP2B6, MCM7, LCT, MCM8, GALNT3, TIMP1, GFRA4, ARMC9, LNP1, LSM7, IFNA17, TNFRSF21, RARB, GPHRB, CCDC59, SLCO1B1, SCG2, OPN1LW, PAX1, IAPP,
OPN1MW2, NR1I2, IHH, FRS2, SULT1A3, RALGDS, TGM2, NCOA4, ADRA1B, FGFR2, WDFY2, TMEM184C, PPT1, AKAP13, LIMD2, OPN1MW, HSP90AA1, GLP1R, IGSF1, ADRB3, GPX2, CRYBB2, ING2, LAP3, GPHRA,
DBH, MIR197, WDR11, SDHA, AKT3, HLA-DQB3, TH, CREM, RBBP5, GSR, GRPEL1, HLA-DRB4, FOSL1, FOXM1, HDAC3, PCSK2, PIDD1, GNAQ, STC1, SLC16A8, PRRT3, HSPA4, TBP, EDN1, HNF4A,
TCF4, ENGASE, EFL1, CYP8B1, GSTT4, CYP1A2, GSTT1, HLA-DQA2, SYDE2, OTUD1, HLA-DMA, CANX, GUSB, TTF1, ERBB3, TRPV5, HOXD3, MTHFR, SCGB3A2, PLAT, MMP8, BIRC5, ATP11A, HGF, CDX2,
JAK2, CCND2, CA9, EGR1, ITIH5, COL13A1, NDOR1, LDLR, ANO10, SLC30A8, HDAC1, USF1, NRIP1, MPIG6B, ALPI, SCG5, NR1H3, PTCH2, RASAL1, TBCE, POU1F1, NRF1, NR5A1, MAOA, HP,
MYOD1, CXCL11, C11orf58, POLK, B3GAT2, PLGLB1, KLK1, CA2, LCK, SERPINE1, ECM1, SERPINB1, H4C13, H4C16, SLC25A45, C12orf42, BMP4, TFRC, PPP2R5B, PPIG, ID4, QPCT, PRTN3, CSDE1, PGD,
MED23, SFTPC, MMP1, NR2C2, ATM, CCKBR, APC, PMS2P3, PRRC2A, GAS6, CHAT, NR2F6, ING3, FAXDC2, LXN, ZNF493, EMD, CD86, PSMC3, VGF, IGFBP4, ANPEP, ZNF676, NXPH2, VIRMA,
NCOA3, CTSL, ANXA5, H4C3, H4C2, H4C1, H4C6, H4C5, H4C4, H4C12, H4C11, H4C9, H4C8, H4C15, H4C14, IGFBP5, PPBP, FOXA2, MPPED2, SLC6A20, ENO1, ABI3, NR0B1, AKT1S1, FCSK,
SLC25A32, CRHBP, ACBD5, IL4, SLC26A5, ABCB1, DACT2, TIMP2, DHCR24, UBB, UBE2G1, PLCB3, APOC3, RAP1B, ZNF20, TPM1, GJB2, OR2AG1, HLA-DQB1, CALR, THAP7, SDHC, MLN, EFHD1, AURKB,
CCNB1, ABCC3, STAR, EDNRA, HIF1A, HS6ST2, LRPAP1, UBASH3A, ENPP2, ADM2, SLC16A6, ACOX1, SNAPC3, SERPINC1, NDRG2, MIR130B, ODF4, MIR146A, TSPO, EME2, TRIP6, MYOG, TIMM44, FRY, KAT2B,
IL10, GPRC6A, CISD3, TIMM17A, PGAM2, CASP8, CARTPT, AKT2, SERPINB3, SKP2, SDHAF2, HLA-DPB1, PYY, TMEM11, VCAM1, MYC, PSPN, MEMO1, TFCP2L1, NES, TXNDC11, GOLGA3, RPIA, GNB3, PMS2P1,
ZNF331, SMAD2, ZNF121, CBX7, RELN, NFIA, HRH2, PON1, GIP, PER2, AMY2A, ZNHIT2, EMB, SELENOW, SREBF2, KCND2, PCM1, PLK1, RUNX2, KRTAP2-1, PGAM1, TNFSF14, RIPK1, SSX1, HIRA,
THEM5, SNED1, CTCF, LTA, TNFSF8, USF2, CCL2, ADM, TIMP3, MYCL, STAT4, ARG2, NOB1, PSMD12, TECTB, TNNI1, DDIT3, FOXP1, MYBPC1, ZNF764, NTSR1, SLCO6A1, PRLR, GHRHR, TCEAL4,
TRAC, BPGM, SFTA3, STAG3L3, STAG3L2, STAG3L1, CDSN, DLK1, LTF, SLC16A7, ZBTB48, DNASE1, MT1G, GLIS3, RTN4IP1, LCMT2, GDF15, RAB3D, CPT1A, GSTM1, POR, CEACAM6, LHX3, KLHL21, CERS4,
SOCS3, RNF166, CGB7, COXFA4L2, STX16, HSD11B2, CABIN1, MIR21, CGB5, MAPK8, KLLN, ZNF517, ZNF250, CFAP20, GJB1, CXCR3, KLK3, MIB1, PDPN, SSX2, TK1, DR1, CALB1, PARP1, CPB2,
ANGPT1, MIR187, KCNJ10, ARSA, ABRAXAS2, STX8, SERPINB6, MDM4, CTNNBIP1, CGB3, NFIC, S100A11, NR4A2, CGB8, ASGR2, HLA-E, DNAH3, FBXO15, FRS3, CCNC, SLC3A2, GADD45A, COPS2, ANXA1, ANKRD46,
DPAGT1, ANGPT2, FBXO47, MRPS2, TRMT1, UBE2G2, PTMS, AP1G1, MAN2B1, PRELID1, MIXL1, RNF139, TTN, PDE1A, KRT8, CD80, GSTP1, HES5, ORC2, CNP, ASGR1, DICER1, SUCO, GPR174, CDH16,
SLC7A8, HUS1, YTHDF2, PER3, FGF19, CSNK1G2, CEACAM4, CD40LG, LDHB, RBP2, SLC16A4, PSME3, ANO1, MMP13, SERPINB8, SELENBP1, BACH2, PIGF, H2AC20, APP, H2AC18, H2AC19, PTPRC, LIN9, STK11,
KDR, GATA3, RASSF5, GPX7, HCN2, PCK2, VHL, GALP, MEGF6, ERBB4, SCGB1A1, MMUT, INSM2, HSPA1L, NOS3, PDE10A, DPP7, VILL, GPATCH8, MUC15, NLRP5, CNR1, DNPEP, AXIN1, HOXA1,
KAT5, SYT12, CDH17, TCHP, FMR1, DCT, GALNT10, RNF115, CYP2R1, ATP1B1, SULT6B1, SEPHS2, KLK6, SFRP1, IDH2, NQO1, CXCL8, NLE1, KCNA4, GRK5, NFIX, SIN3A, SGK1, ADCY5, NUPR1,
C6orf62, MCM3, FGF21, GOLGA5, TRPV6, PRDX1, NR6A1, DUSP5, KCNQ4, TRIM24, RNH1, FGD3, CYP21A2, NDRG3, PRRG2, CETP, PIP, NR4A1, MCRIP2, PNRC2, HPGD, TNC, PDE4D, AOC3, RBP4,
MS4A2, EYA1, KLHL5, MAPK3, TRAF3IP2, RFC2, TRAF3, MIR183, IL17A, ACTR3B, TRAF6, MADD, DEFB114, PGK1, IL17RA, FGF12, IL17RC, PRPF6, TRAF5, IL17RB, IKBKE, NAA25, CDC40, TMA7, ATF1,
ADORA3, HNF1B, SSH3, PRKCA, GAB1, PCF11, PRKN, RPL41, INSL3, DDX46, KAT7, BCL2L11, PRPF18, NBN, SSH2, RPL31, RASIP1, TUB, USP25, CXCL1, MIR25, IL17C, TAF10, ACTR1B, ACTR1A,
WDR3, RAB1A, RREB1, DUSP6, RBFOX1, PDE1C, RPL29, EXOSC5, TCP11, CEACAM7, PROC, PABPC1, NKAP, RPL30, BTG1, MIR346, YEATS4, PLS1, TNFSF13B, PAK6, NNMT, PRIMA1, RAC3, MAGEA4, RAC1,
CDK6, RBM23, PRKACA, IL17RE, NAA10, MAP1LC3B, MAGEA3, CBS, IL17RD, IL25, RPL10, EEF1B2, EEF2, EIF4A3, ADAP1, CTDSPL, MAGEA1, BAG3, CYP24A1, MIR17, TIPARP, PDCL3, NRP2, EXOSC8, RNF122,
MIR191, DVL2, HES2, CD58, RPL3, TPX2, CD248, ARF4, PRPF3, GPD1, PRPF19, SSH1, CCN2, RORC, IL17F, PCDHA1, PHKG2, PKN1, RLN2, EIF5, VEGFD, ERCC3, UBP1, ARF1, TIMP4,
GADD45G, KIF15, SRF, PAM16, SNORA29, S100A13, MADCAM1, EXOC3, BIRC2, LDHA, XIAP, TLN1, OXR1, PXN, H3C7, H3C8, H3C4, H3C12, H3C11, H3C2, RPSA, KRT84, PAK1, TACC3, MIR100,
TNFRSF1A, H3C6, XBP1, PPIA, CTSV, H3C3, H3C10, S1PR3, H3C1, KRT80, MAPK9, SHC1, CSRP3, TXNL1, ITPA, SIRT3, RASSF3, RASSF6, CNR2, KDELR3, EIF2AK2, PDE1B, MBTPS1, HOXB5, P2RY2,
RAB27B, LHPP, SUMF2, SSBP1, BMF, AURKC, MIR19A, MYH10, CDIPT, CDC7, HES6, RIMS1, SMAD6, RPS19BP1, PCCA, ANXA6, EEF1A1P6, ZNF197, PROM1, TNFRSF10B, TRAF4, DEFB4A, DAPK1, SMPD1, MAP2K1,
BCL3, MAN1A2, CDK5R1, TPI1, ITGAV, S100A6, DUSP1, ARRB1, UBE2N, SCRT1, GPER1, STPG1, CARD9, IGHG1, CEBPD, S1PR1, PPP3R1, TPM3, STMN2, RASSF2, TP73, MAP3K20, PRRX1, BCAS4, ITGB1,
POLI, CEACAM1, SAV1, RASSF10, MT1X, AJUBA, S1PR2, HNF1A, SH3BP5, GART, CA12, CASP9, HNRNPU, SFN, KIFC1, HLTF, CPQ, BUB1, SHOX2, HEY2, PPIC, ITCH, CAMLG, MAZ, ZEB1,
CIB1, CDC42, GSK3B, COL18A1, SLC7A5, FADD, RBBP4, ATF2, LIMA1, TSG101, FGF17, MBOAT4, SNAI3, CDR1, UGT2B17, BTD, SNAI2, LY6E, RXFP2, FGG, CIITA, SOCS5, KCNJ13, BAG1, MTDH,
CCR4, TWIST1, ERN1, UPRT, PI3, SCGB2A2, EEF1A1, UBE2D2, BUB1B, STK3, P2RY11, PPAN-P2RY11, BCAS3, MAL2, TLR10, NANOG, CILK1, EIF4EBP1, ALOX15, FSTL3, HADHA, MIR31, FLOT1, YY1, PDE4A,
AZU1, CAPN1, ARCN1, IRS2, RECK, AIFM1, NFKBIZ, SCTR, IGFBP6, CD48, FFAR4, MMP10, STK26, RPL13A, GRK2, SYNGR2, CASP2, APBB1, HSF1, PLCG2, CCNA2, NME1, CD276, ATG7, BCO1,
MMP14, MLNR, GABARAP, MMP3, RAMP3, CD244, HK2, KCNH2, SMAD7, HTRA2, ADORA1, P2RY6, SLC3A1, LCN2, SOCS1, CEACAM5, PDE4C, GFRA1, MLC1, IGBP1, YBX1, OR10A4, OGT, EPS15, E2F1,
RHOB, SCNN1G, FAT1, NPB, CDK1, TKTL1, ADAM17, DNAAF11, FANCD2, SNAI1, RAMP1, UBTF, QPCTL, IRAK4, PRDX2, NPAT, FZD1, HSPB1, FBXW7, VIM, PHB1, FOXO3, RAD50, KLF4, CUL1,
NDRG1, AGER, SOAT1, TUBA1A, MIR190A, SLC15A2, PGC, TCF7, SKP1, ATP6V0A2, FST, TLX3, GSTO1, IQGAP3, SOX2, TCF7L2, HEY1, IL2RG, VASN, PIAS3, LAMA2, DDA1, ATG4C, STAT1, NECTIN1,
ZNF165, PTGES, HK3, PIAS1, P3H2, CST4, ULBP2, REL, CDC23, ABCG2, ABL1, TNFRSF10A, CCDC80, POU4F2, FGFR1OP2, TPH1, GREM2, CRELD2, CDC50CP, TSPYL1, ALX1, CD207, ADAMTS8, SIL1, OPHN1,
IFI16, MRGPRX2, VCL, MAL, GMDS, ST13, ARHGAP18, USH2A, RNF19A, FCGBP, FGF3, SDCBP, PDXP, HAP1, STARD13, PIN1, SOST, ALCAM, SEC62, CELA2A, RTP2, STOML2, HLA-DMB, FHDC1, RIPPLY3,
WDR1, UACA, FBXO2, ESM1, PLD2, THRAP3, DEFA1, PRKAA1, INTS6, SAT1, HAUS3, ST6GAL1, PTGS1, ATP11C, SERP1, MIRLET7E, NXT1, GBP1, AXL, EPHB4, PTPN13, NUMBL, TUBB2A, RPL37, RAB5A,
LRP1B, KCNE2, GRAP2, ATP6V0A1, NTHL1, RPS6, CDC50B, CD63, RGS6, FAM20B, ING1, SMPD2, SRRM2, QPRT, RGS10, FGF13, LEO1, PGRMC1, EPB41, PGPEP1, SOX3, ARTN, SNX2, BIRC6, GAGE1,
IGF2R, SLC20A2, CDK5, HDAC6, AP2S1, TUBB, LECT2, TRIB1, CRKL, BSG, CSN2, EIF4EBP3, RAB11A, NPPC, ACTA1, RABEP1, NASP, PRKCE, SSX2IP, ANO4, EVA1A, H1-0, COMMD5, GCGR, ADGRG1,
FRRS1L, RPE65, RESP18, IKBKB, SCG3, KDM5D, TJP1, PCYT1A, RAD9A, AKAP8, C19orf48P, SPAG7, STIM2, TAFAZZIN, SNTG2, RNF40, MRC2, ELK3, INSC, BFAR, DNMT3B, PRKACB, POT1, CD177, KHSRP,
LGALS13, ENG, CDC50A, PGM3, MCM5, ACAP3, GRB14, CDC25C, RGS3, MCHR1, HNRNPD, WWTR1, GNPDA1, CDH4, APLP1, TPT1, GIT1, NOX4, JAK1, SIX1, ZNF74

Set: thyroid gland
A two-lobed endocrine gland found in all vertebrates, located in front of and on either side of the trachea in humans, and producing various hormones, such as triiodothyronine and calcitonin. (BRENDA Tissue and Enzyme Source Ontology, BTO_0001379)
